# negative regulation of telomere maintenance in response to DNA damage

Organism: Rattus norvegicus
Source: Gene Ontology annotations
Aspect: biological process
Evidence codes: IEA electronic annotation; ISO sequence orthology

Any process that stops, prevents or reduces the frequency, rate or extent of telomere maintenance in response to DNA damage.

Genes annotated directly (1):
- Rtel1 (regulator of telomere elongation helicase 1): involved in, IEA; ISO

Further genes annotated to more specific terms (4):
Ercc1, Ercc4, Xrcc1, Xrcc4

Identifier: GO:1904506
Synonyms: down regulation of DNA damage response, telomere maintenance; down regulation of telomere maintenance in response to DNA damage; down-regulation of DNA damage response, telomere maintenance; down-regulation of telomere maintenance in response to DNA damage; downregulation of DNA damage response, telomere maintenance; downregulation of telomere maintenance in response to DNA damage
Parent terms: is a negative regulation of telomere maintenance; is a negative regulation of response to stimulus; is a regulation of telomere maintenance in response to DNA damage
Regulates: negatively regulates telomere maintenance in response to DNA damage
Child terms with annotated genes: negative regulation of protection from non-homologous end joining at telomere (4)
